microRNA set: cell-cell signaling via exosome (GO:0099156)
Species: Homo sapiens
Database: miEAA, GO Annotations indirect mature

microRNAs (10):
hsa-miR-128-3p, hsa-miR-141-3p, hsa-miR-143-3p, hsa-miR-145-5p, hsa-miR-153-3p, hsa-miR-21-5p, hsa-miR-4480, hsa-miR-4668-3p, hsa-miR-489-3p, hsa-miR-9-5p
